Transcription factor: ZZZ3 (zinc finger ZZ-type containing 3)
Species: Homo sapiens
Database: ChEA3 tissue library, breast
Content: genes co-expressed with the factor in samples of this tissue

Co-expressed genes (300):
RLIM, ZMYM1, MIB1, ERCC6L2, ERBIN, ZNF510, ANKRD13C, ICE1, CEP192, SP3, MATR3, ZMYM4, SOCS4, ATP11C, PHF6, ZNF644, G3BP1, RC3H2, PPP4R2, PDS5A, ALMS1, GNAI3, VMA21, ARL5B, ZBTB33,
USP34, BIRC6, ZNF146, USP24, CLOCK, ZNF451, TNPO1, MGA, SMAD5, SLF2, RBM12B, SMARCAD1, TRIP12, NUDT21, TASOR, PHF3, PIKFYVE, ZNF148, DEPDC1, CHML, ZBED6, ATR, ZNF280C, RIF1, ZNF227,
XPO4, YES1, STAG1, STIL, ZNF507, FANCM, RNGTT, ZNF484, LTN1, MTX3, PKN2, FNIP1, MPHOSPH9, NUP54, CENPI, CREB1, XPO1, GPSM2, ZNF322, WASHC4, ARHGAP12, XRN2, WAPL, ARL5A, HAUS6,
NUP58, TMX1, SMARCA5, RANBP2, SCAF8, KIF5B, DCUN1D4, ZBTB35, TRMT5, APC, WDFY3, OTULIN, HS2ST1, MSH6, G2E3, PANK3, BCLAF1, FAM199X, WDR43, RO60, CHM, ZFYVE16, TEX10, UTP15, SIX4,
ELK4, PTPN4, ZNF286A, DNAJC13, GTF2A1, SLC25A32, CMTR2, FUBP1, PARG, MAP3K7, CUL2, LIN54, ARHGAP5, PALS1, BRCA2, PDIK1L, WDR36, MIER3, MAP3K2, ZNF654, RPRD1A, USP1, RBM12, ASXL2, WDR35,
SRBD1, NIN, HECTD1, TAF1B, RBM27, NAA25, PTAR1, NUDCD1, NCBP1, USP37, NANP, DNAJB14, GAS2L3, LRPPRC, QKI, ZNF254, ZBTB24, RAD18, SETX, RMP64, LARP4, SMCHD1, ZNF180, TOPBP1, CHIC1,
ZNF627, PCNX4, NUP153, C4orf46, PPAT, DICER1, SUV39H2, RICTOR, ECPAS, ATF2, ARMCX5, SHLD2, OTUD4, DDX20, SPAST, PLK4, DMXL1, TRAPPC8, OSBPL8, CIP2A, LRRC40, FRYL, ASPM, DPY19L4, STAM2,
QSER1, ATAD2B, CHD1, DDX6, WDHD1, ZNF564, RLF, RBAK, NDC1, PRKDC, ZFP69B, MBLAC2, MSH2, STXBP5, TFAM, HELLS, UHMK1, SENP6, ABCE1, ZNF184, XRCC5, ZNF252P, VPS13A, NOC3L, SYNCRIP,
ERCC6L, NUP50, PLCG2, SERBP1, C3orf38, ZNF260, EPS15, AGTPBP1, CEP350, MKLN1, SPIRE1, ZNF460, CTDSPL2, DNA2, SRFBP1, UBR2, RBL1, HBS1L, ZDHHC20, MED13, PAWR, SBNO1, ZBTB41, SMC6, ETAA1,
ZBED8, SACS, WDR3, TMPO, UBR3, HNRNPR, NR2C2, HLTF, SLC30A6, TMEM184C, MIS18BP1, CNOT1, ZNF354C, WRN, ZNF845, UTP23, MSH3, BTBD1, ARK2N, TOP2B, GRPEL2, RNF169, ADAM17, MAP4K3, SIKE1,
PRELID3B, NEDD1, ANKRD28, FBXO28, VIRMA, CEP97, ZNF24, CPSF2, NKRF, KLHL23, PRPF40A, MASTL, TTK, KLHL11, FBXL4, PAQR3, TMX2P1, CAND1, SLC5A3, ZMYM2, SUPT16H, DMXL2, PTPDC1, NUP205, APPL1,
USP45, PTPN11, PTCD3, PIK3C2A, CUL4B, LRRC58, RNF2, ZFP1, KIF14, ZFR, MDN1, TAF2, CANX, PGM3, MTMR6, CDC7, FBXW11, EIF3E, SLC25A46, LYSMD3, RANBP17, CEP120, UBA2, AFF4, IARS1
